ZNF620 (zinc finger protein 620)
Homo sapiens, ChEA3 tissue library, all tissues

Content: genes co-expressed with the factor in samples of this tissue

Co-expressed genes (300):
VDAC2P2, TRAV26-2, RP11-247I13.6, ZBTB8B, OLA1P3, TCF23, ZNF793, RP11-44D5.1, ZNF850, RP11-307A17.2, TMEM213, ZNF891, FAM221A, ZBTB8A, CEP135, RP5-1000K24.2, AP4S1, TRBV6-3, METTL2B, P2RX5-TAX1BP3, RIPPLY3, C2orf92, PPP5D1P, RP11-286N22.8, MCF2L2,
PDE6A, CRPPA, MRPL42, CMC2, CA5A, ZNF713, USHBP1, ZNF382, WNK3, CATSPERG, HDIP1, C2orf81, AC110926.4, CTD-2547L16.3, CEACAM22P, PAAF1, SAG, CATSPER2, MTFMT, OPRD1, AP006285.1, AP006285.2, CLEC2D, ZNF347, CFAP97D1,
TRIM73, GLB1L3, C17orf75, METTL2A, FOXL2NB, GEMIN6, CTC-281F24.3, DMC1, MORN3, TSLIG3C, RP11-208P4.1, ZNF99, CTD-2521M24.4, ADGRD2, KB-1980E6.2, TSPAN10, POGLUT1, CABP4, C6orf141, CNTRL, ZNF90P3, PKD1L2, SLC19A4P, RP11-176H8.1, CRX,
AL354828.2, KLRC3, FBXO48, RP5-1198O20.5, ZNF774, HCAR1, GABPB2, YWHAQP5, ZNF674, NPFFR1, BNIP3P37, SDHAF4, ZNF791, RP11-345P4.6, PTGES3L, CENPL, PCDHA4, ZNF626, RP11-849H4.2, PLA2G2C, ZNF506, KLRC2, ZNF556, HAP1, TRBV6-2,
CENPK, CHEK2, DOCK8-AS1, KBTBD6, AC156455.2, RP11-209M4.1, ZNF714, SFXN2, EIF4E, AC016712.1, RP11-455G16.1, ASB3, ZNF665, CCNB3P1, CTB-167G5.6, C5AR2, ACOXL, RP11-365F18.3, LINC02210, WBP2NL, OR7D2, STRC, LYPD5, ZNF70, SPRYD4,
RP11-15G8.1, SKP1, SLC26A8, DRAXIN, RP11-217O12.1, ZNF273, KCNG4, RPS6KA5, AMD1P4, ZNF814, CATSPERB, CFAP92, AC009967.3, AC073065.3, SPACA6, NANOG, RP11-515E23.1, CNOT7, PACRGL, KCTD19, ZNF557, CCDC122, TMEM266, ZMYM5, IDO2,
DAND5, TCEANC2, ZBTB25, RP11-566K19.12, FAAP24, FAM227A, LYRM7, MRPL48, ASB18, RP11-1348G14.1, ZNF527, DFFB, ZNF121, XRCC2, TAF8, PCDHA9, PSPN, ZNF829, CYP3A43, RP1-283E3.4, SUMO2, RP11-586D19.1, TRAPPC2, RP11-169L17.3, SHISA9,
ZNF716, OLA1P2, CCDC30, TRMT10B, LDHAL6CP, AL353898.1, C1orf167, ZNF738, XPNPEP3, VWA5B1, PLA2G4C, LYRM2, ELOCP33, SRP14, MGAT4C, NCMAP, IZUMO2, ZNF431, ACBD7, MSANTD1, F2RL3, ATP1A4, UBXN2A, WDPCP, ZNF726,
MMS22L, GVQW1, RAD51D, RP11-480I12.9, CCDC38, LRMDA, CHAF1B, DZANK1, FMC1, CDKL5, ZKSCAN3, CXADR, KIF6, ORC4, PTBP2, EFCAB11, BRD3, SYT5, OPHN1, SPC25, NUGGC, ZNF124, CHRNB4, LSM12, MTND4P30,
HINFP, ZNF8, MKRN9P, NMNAT1, BNIP3P28, BCAS4, LRRC36, IFT22, RAD51C, GALM, MPLKIP, PGBD4, CIBAR1P2, RP11-229P13.2, LRRC57, SRP9, C12orf60, ZNF567, GABRG3, OPA3, ZNF785, GSTT4, RO60, SUMO1, CIMIP5,
ZNF283, SHE, ZNF486, ZNF20, CNOT9, SLC1A6, FAR2P3, RP11-2I17.1, RP11-111M22.2, CTD-2206N4.4, BCL2L15, FBXO27, TRGV3, EXOSC8, AS3MT, ZNF542P, MRPS17, ZNF19, ZNF483, LHFPL5, FAM161A, TMC2, CEP112, MTND1P10, AC074019.2,
IPO5P1, SLC35E2A, SH2D3A, SLC35E3, EFCAB5, SNRPN, ZNF675, TCTN2, NICN1, ZNF320, MANSC1, TBXA2R, RNFT2, RSKR, C12orf76, RPL3P2, DISP2, SCLY, GSTA4, CPT1C, GPR82, DDX25, MAPKAPK5, RP11-270M14.1, IFT20
